sterol transport
Gallus gallus, Gene Ontology annotations

The directed movement of sterols into, out of or within a cell, or between cells, by means of some agent such as a transporter or pore. Sterols are steroids with one or more hydroxyl groups and a hydrocarbon side-chain in the molecule.

Identifier: GO:0015918
Parent terms: is a lipid transport; is a organic hydroxy compound transport
Child terms with annotated genes: cholesterol transport (39); intracellular sterol transport (22)
Aspect: biological process
Evidence codes: IBA biological aspect of ancestor; IEA electronic annotation

Genes annotated directly (1):
- NPC1 (NPC intracellular cholesterol transporter 1): involved in, IBA

Genes annotated directly: involved in, IEA (7):
ABCG4 ABCG5 NPC2 OSBP PLTP SCP2 STARD3NL

Further genes annotated to more specific terms (35):
ARV1, ABCA1, ABCA5, PIP4K2A, ABCG8, VPS53, RAB7A, ABCG1, STARD4, VPS4A, STARD5, ABCA7, APOB, LCAT, OSBPL2, SERAC1, VPS54, GRAMD1C, VAPB, STARD3, APOA5, SCARB1, LDLRAP1, TSKU, CETP,
GRAMD1B, TPCN2, LIPG, RILP, STAR, CD36, APOA4, LOC112532644, APOA1, RELCH
